immune effector process
Canis lupus familiaris, Gene Ontology annotations

Any process of the immune system that executes a component of an immune response. An effector immune process takes place after its activation.

Identifier: GO:0002252
Parent terms: is a immune system process
Child terms with annotated genes: cell activation involved in immune response (88); immune complex clearance (1); leukocyte mediated immunity (130); leukocyte migration involved in immune response (1); respiratory burst involved in defense response (1); complement activation (36); leukocyte degranulation (16)
Aspect: biological process
Evidence codes: IEA electronic annotation

Genes annotated directly: involved in, IEA (5):
LOC480476 MPO ICAM1 TYROBP ICAM3

Further genes annotated to more specific terms (221):
PLXNA1, A0A8I3SAS7, CD8A, A0A8I3P941, A0A8I3PV91, KIF5B, CTSH, LOC100686162, FCER1A, A0A8I3PVG3, CFHR5, A0A8I3P3T7, SLAMF1, GAPT, DNASE1, A0A8I3P6V2, DAO, HCST, NOTCH2, CSF2RB, A0A8I3PXC6, ST3GAL1, LBP, IFNG, IFNA5,
DOCK11, CD180, SEMA6D, MSH2, AIRE, MYO1G, C1QA, IL6, CX3CR1, IL2RB, A0A8I3P8U3, LOC102156626, JAGN1, LOC119876809, A0A8I3NWR3, P01785, A0A8I3S934, A0A8I3P2M2, COLEC11, MASP1, GNAI1, A0A8I3PT15, C17orf99, CORO1A, A0A8I3P501,
A0A8I3PRE1, A0A8I3PTN6, SLC18A2, F2, C3, CCL3, A0A8I3PQA6, A0A8I3P2N6, A0A8I3P2V1, SNAP23, C6, A0A8I3P952, FCGR2B, LOC478984, IFI35, CFH, LFNG, A0A8I3PL11, MEN1, ARL8B, KIT, STX11, LOC100683099, CEBPG, GPR183,
CFB, TBX21, DOCK10, SLC11A1, TRAF3IP2, A0A8I3PNS2, C1R, MASP2, A0A8I3RSN2, A0A8I3S1U9, KARS1, C2, C8A, LOC119868926, TNFSF18, A0A8I3PVB5, HAVCR2, PYCARD, TREM1, IL21, VAV1, A0A8I3PXQ9, GNAQ, DYSF, PCYOX1L,
A0A8I3NRC4, A0A8I3PXN9, CD70, PRF1, A0A8I3PDU9, SYK, SEMA4A, PLEC, GPR15LG, A0A8I3PUP2, TCIM, CYBC1, GBF1, CD244, CD2, A0A8I3PUA5, A0A8I3QF04, LOC100683567, MBL1, P81255, C1QC, PVR, SPI1, DOCK2, CD74,
EXOSC6, A0A8I3S0G9, LY9, A0A8I3PYF1, C9, A0A8I3P4Y5, SANBR, C1RL, C5, KMT2A, IGHM, A0A8I3S6H5, NR4A3, GRP, A0A8I3QCV8, C8B, P01874, FCER1G, ZP2, EOMES, STAT4, A0A8I3Q4C9, A0A8I3Q5E2, TNF, P01784,
NFKBIZ, NMI, CLU, C7, ZP3, A0A8I3PWK4, RAB44, IL9R, A0A8I3PVC4, PLCG2, A0A8I3SAS3, A0A8I3P0H3, FCN2, TREM2, ANXA3, KLRD1, CFP, IL2, LOC119866326, GATA3, A0A8I3PUS1, ITGAL, CD40LG, JAG1, FCER2,
PIK3CB, LYST, FCGR1A, LOC100855476, CARD9, LOC100683045, A0A8I3Q0X8, NECTIN2, PTK2B, LOC100683252, KLRK1, STXBP3, A0A8I3S9C3, LOC611406, C8G, A0A8I3QE86, STXBP2, C1QB, A0A8I3PUN5, C1S, SCN11A, PSEN1, A0A8I3P4X4, ENTPD7, A0A8I3PD67,
HMGB1, A0A8I3QD99, BATF, DNASE1L3, KMT2E, F2RL1, O97945, A0A8I3N075, MTOR, COLEC10, TMEM98, SKIC2, SBNO2, WDR1, CD19, PLEKHM2, FCRLB, A0A8I3S0K3, GZMB, LOC490269, A0A8I3PJN5
